Organism: Rattus norvegicus
Source: Alliance of Genome Resources disease annotations
Evidence codes: IEA electronic annotation

Associated genes (1):
- Cpa6 (carboxypeptidase A6): implicated via orthology, IEA based on CPA6 (Hsa)

Disease: familial febrile seizures 11
A familial febrile seizures that has material basis in homozygous mutation in the CPA6 gene on chromosome 8p13.2.
Identifier: DOID:0111308
Synonyms: familial febrile convulsions 11; FEB11
Parent terms: is a familial febrile seizures
